# Glume

Organism: Homo sapiens
Source: Enrichr library Jensen TISSUES
Set type: genes or proteins expressed in a tissue or cell type
Resource: http://tissues.jensenlab.org/

Genes (10):
CABP1, HMX3, IGSF9, KRT77, POC1A, RGL1, RPL32, RPS3, SIGLEC12, TRD-GTC9
